# hydro-lyase activity

Organism: Candida albicans SC5314
Source: Gene Ontology annotations
Aspect: molecular function
Evidence codes: IEA electronic annotation

Catalysis of the cleavage of a carbon-oxygen bond by elimination of water.

Genes annotated directly (2):
- CAALFM_C602030CA (NADHX dehydratase): enables, IEA
- ILV3 (dihydroxy-acid dehydratase): enables, IEA

Further genes annotated to more specific terms (29):
PHHB, FAS1, ACO1, CAALFM_CR02780WA, FUM11, CAALFM_C403200CA, ARO1, HIS3, CAALFM_C703040WA, CAALFM_CR05140WA, DQD1, CAALFM_C307910WA, HEM2, CAALFM_C502820CA, GLX3, ENO1, FUM12, GAL102, NCE103, ACO2, PHA2, CAALFM_C703050WA, LYS4, CYS4, HMA1,
FOX2, HEM4, CAALFM_C307920WA, TRP5

Identifier: GO:0016836
Parent terms: is a carbon-oxygen lyase activity
Child terms with annotated genes: 3-dehydroquinate dehydratase activity (2); aconitate hydratase activity (2); carbonate dehydratase activity (2); cystathionine beta-synthase activity (1); dihydroxy-acid dehydratase activity (1); enoyl-CoA hydratase activity (4); fumarate hydratase activity (2); homoaconitate hydratase activity (1); imidazoleglycerol-phosphate dehydratase activity (1); phosphopyruvate hydratase activity (1); porphobilinogen synthase activity (1); prephenate dehydratase activity (1); pseudouridylate synthase activity (2); tryptophan synthase activity (1); uroporphyrinogen-III synthase activity (1); 4-alpha-hydroxytetrahydrobiopterin dehydratase activity (1); dTDP-glucose 4,6-dehydratase activity (1); (3R)-hydroxyacyl-[acyl-carrier-protein] dehydratase activity (2); glyoxalase III activity (1); methylthioribulose 1-phosphate dehydratase activity (1); ATP-dependent NAD(P)H-hydrate dehydratase activity (1); tRNA threonylcarbamoyladenosine dehydratase activity (1)
